Organism: Danio rerio
Source: Alliance of Genome Resources disease annotations
Evidence codes: IEA electronic annotation

Associated genes (3):
- arid1ab (AT-rich interaction domain 1Ab): implicated via orthology, IEA based on ARID1A (Hsa), osa (Dme)
- arid1b (AT-rich interaction domain 1B): implicated via orthology, IEA based on osa (Dme)
- arid1aa (AT-rich interaction domain 1Aa): implicated via orthology, IEA based on ARID1A (Hsa), osa (Dme)

Disease: Coffin-Siris syndrome 2
A Coffin-Siris syndrome that has material basis in an autosomal dominant mutation of the ARID1A gene on chromosome 1p36.11.
Identifier: DOID:0070044
Synonyms: ARID1A-RELATED BAFOPATHY; ARID1A-RELATED CONDITION; autosomal dominant mental retardation 14; CSS2; INTELLECTUAL DISABILITY, AUTOSOMAL DOMINANT 14; MRD14
Parent terms: is a Coffin-Siris syndrome
